# spermatogenic failure 52

Organism: Mus musculus
Source: Alliance of Genome Resources disease annotations
Evidence codes: IEA electronic annotation

A spermatogenic failure that is characterized by non-obstructive azoospermia resulting from meiotic arrest at the spermatocyte stage that has material basis in homozygous or compound heterozygous mutation in C14orf39 on chromosome 14q23.1.

Associated genes (1):
- 4930447C04Rik (RIKEN cDNA 4930447C04 gene): implicated via orthology, IEA based on C14orf39 (Hsa)

Identifier: DOID:0112270
Synonyms: SPGF52
Parent terms: is a autosomal recessive disease; is a spermatogenic failure; is a azoospermia
